Prolactinoma
Homo sapiens, Harmonizome dataset DISEASES Text-mining Gene-Disease Association Evidence Scores 2025

OMIM mapping confirmed by DO. [SN]. (Human Disease Ontology, DOID_5394)

Set type: disease
Association: gene-disease associations from automated text-mining of biomedical literature
Measurement: association by text-mining

Genes (288):
PRL, POMC, MEN1, AIP, SST, DRD2, TRH, IGF1, PRLR, TBX19, SSTR5, SSTR2, GPR101, GH1, PRKAR1A, GHRH, POU1F1, GH2, CSH1, CSH2, USP8, SSTR1, CDKN1B, GNRH1, GHR,
FSHB, ESR1, INS, TSHB, PTTG1, GHRHR, GNAS, GAST, VIP, CRH, TP53, SSTR3, CHGA, MGMT, SSTR4, SHBG, HMGA2, NR5A1, SDHD, PROP1, USP48, CDKN2C, PTH, KISS1, SDHB,
CYP19A1, GAL, PPY, AKT1, MTOR, CDC73, AVP, SDHA, GCG, SYP, FGF2, CCND1, PRB3, GHSR, TGFB1, ESR2, CHGB, BMP4, GNRHR, PIK3CA, EGF, RET, SNED1, LEP, CLRN1,
CORT, EGFR, CTNNB1, PRLH, PIK3CG, PIK3CD, PIK3CB, OXT, PRKACB, MYC, OR5M1, PITX1, CABLES1, PRKACA, SDHC, GHRL, HIGD1B, FGFR4, PRKACG, JUND, WIF1, BCL2, FGF4, POU6F2, MMP9,
MAPK3, NR3C1, SMAD3, IGSF1, CDKN1A, ESM1, PRDM2, CDH1, SDHAF2, PXDN, AVPR1B, PXDNL, CASR, ERBB2, PGR, JAK2, PCNA, STAT5B, STAT5A, KRTAP10-3, STAT3, PRSS55, ADIPOQ, E2F1, RWDD3,
PTEN, NPY, KISS1R, TGFA, IL6, BRAF, FLNA, TRHR, PTTG2, CASP3, DLK1, HNF1A, CDKN2A, MSH6, AMH, ESRRG, MAX, KLK1, CCK, FGF8, ANKRD23, CCNL2, SF3B1, TG, CDK2,
FGF13, BGLAP, TMEM127, RPS6KB1, NF1, ALB, CGB5, HTR2B, ADAMTS6, FGFR1, SERPINA6, ANOS1, GAPDH, NTS, SCT, FSHR, FAM90A1, TAC3, FGF10, FGF17, BAX, FOS, CDK4, HESX1, LHX3,
MMP2, FGF18, SOX2, CGA, GADD45G, EGR1, FGF16, IGFBP3, FGF20, PAQR7, DICER1, KDR, FGF5, FGF22, LHB, PECAM1, ADCYAP1, NTRK1, FGF6, ACTB, CDKN3, EIF4EBP1, JUN, FGF9, PTHLH,
LHCGR, GATA2, KLK2, FGF3, SHH, DRD5, CDH23, LGALS3, AHR, RAB3B, NGF, ATRX, FGF7, CREB1, CRMP1, RP1L1, TPT1, LHX4, CCNB1, SNAP25, ITIH6, TH, ERBB4, CDH2, NNAT,
C6orf141, PITX2, NES, IGF2, TPO, CYP11B2, HIF1A, ESX1, AP2S1, REN, KBTBD6, ZNF676, SRC, CRP, GRP, ATP12A, ATP4A, ENO2, CD274, TIMP2, PAQR8, PIK3C3, IGFBP1, BIRC5, PPARG,
FOXP1, DDC, THBS1, TNF, GFAP, SLC6A3, NEK3, RXRG, NOTCH3, ARRB2, TMEM141, PREB, NME1, RRAD, OR6T1, KRT8, TIMP1, ANXA5, CCNA2, JAG1, CD34, TNFRSF11B, PRRX2, CRHR1, CCNB2,
CENPI, ATG7, DAPK1, SLC2A11, TIMP3, NCAM1, MAPK12, HEPN1, IGF1R, TNFSF11, CABS1, PROM1, MYCN
